Organism: Mus musculus
Source: miEAA, GO Annotations indirect mature

microRNAs (7):
mmu-miR-17-5p, mmu-miR-185-5p, mmu-miR-1943-5p, mmu-miR-20a-5p, mmu-miR-31-5p, mmu-miR-3473a, mmu-miR-882

microRNA set: positive regulation of hair follicle cell proliferation (GO:0071338)
